protein targeting to vacuole (GO:0006623)
Caenorhabditis elegans, WormEnrichr library GO Biological Process GeneRIF Predicted zscore

Set type: genes predicted for the term from their co-expression with genes already linked to it

Genes (200):
T23B12.6, cpb-3, mex-1, W04A8.6, lat-1, rpap-2, lin-45, ikke-1, nos-1, meg-1, hpo-9, M04F3.5, F19B10.5, wee-1.3, F43D2.2, F33G12.3, zif-1, cbd-1, cosa-1, T10E9.2, chs-1, tbcd-1, parp-1, puf-3, puf-6,
lin-36, C39D10.7, smc-6, pgap-1, F53C11.5, gon-14, gldi-2, C50E3.5, wago-1, F31F6.2, C01F1.6, F26G1.1, puf-11, szy-4, cogc-2, daz-1, Y43E12A.3, cye-1, T24D1.2, uba-1, apr-1, ZK973.1, cgh-1, egg-3, pms-2,
vha-7, dgtr-1, wdr-5.3, deps-1, ima-1, C50F2.2, mip-2, ubxn-6, mex-6, C06A1.4, npp-14, xrep-4, dab-1, cyp-31A2, gon-4, gld-3, rbg-3, slfl-5, tbc-2, T01C3.3, F23H11.2, C32D5.10, acly-2, puf-7, ptc-1,
gldi-5, zyg-11, memi-2, mex-5, hrde-1, aka-1, T19B4.5, C47E12.2, pcaf-1, gex-3, nefr-1, ima-2, acs-4, C14C11.2, erl-1, lotr-1, F33H2.2, vacl-14, R07B7.2, sqv-5, usp28, picc-1, F55A11.7, glh-2, D2096.12,
elli-1, egg-6, D1044.6, rmh-1, hpo-40, R06C7.2, rcor-1, crml-1, hda-6, supr-1, T05F1.2, C50B6.3, R04D3.3, trcs-1, T24D1.3, usip-1, gfat-2, marc-3, C16C8.12, npp-9, efr-3, acs-13, hop-1, rskn-1, F31F6.3,
T12C9.7, F31F6.1, srgp-1, efa-6, rml-1, F10G7.9, ttc-17, ced-3, clk-2, ints-2, K09E3.7, mre-11, cey-2, oma-2, gei-17, puf-5, glp-1, har-2, R119.1, sel-5, C27C12.3, dagl-2, K11H3.4, ptr-2, vps-51,
F02E8.4, xnd-1, F25G6.9, W06B4.1, oops-1, lem-3, natc-1, car-1, zyg-9, C01G8.1, fsn-1, F55A12.5, pqn-59, cdc-48.1, spn-4, orc-1, C32D5.11, rev-3, F58G1.2, F54E12.2, ZK688.5, nish-1, C27D9.1, egg-1, pup-2,
aph-1, rme-2, dnj-5, abi-1, cpg-1, klp-19, F54D11.3, nfx-1, T13F2.6, B0261.7, sqv-1, bath-40, memi-1, ppm-1.A, hxk-1, sumv-1, pold-1, puf-8, R10H10.7, ani-2, cey-3, cpg-4, gla-3, egg-2, K12D12.5
